# rno-miR-3595

Organism: Rattus norvegicus
Source: miRDB v6.0
Method: targets predicted by MirTarget, scored from 50 to 100; a score above 80 is most likely real

Predicted targets, score 80 to 90 (37):
Acsf2, Alg13, Asb11, Atp2b4, Cbll1, Cyp3a9, Dync1i1, Dync1li2, Elfn1, Exoc2, Fut2, Fxr2, Gpr15, Hccs, Hormad1, Hs6st2, Itgb1, Lpcat2, Naa60, Nphs1, Nras, Pou2f2, Rev3l, Rnf138, Rpl36a,
Rtn1, Scn1a, Six4, Slc25a24, Slc8a3, Sorcs1, Stag2, Stard3nl, Tedc2, Tnip1, Ubr7, Ywhab

Predicted targets, score 90 to 100 (17):
- Syt4 (synaptotagmin 4)
- Crhbp (corticotropin releasing hormone binding protein)
- Ankrd13c (ankyrin repeat domain 13C)
- Lrrc40 (leucine rich repeat containing 40)
- Ehhadh (enoyl-CoA hydratase and 3-hydroxyacyl CoA dehydrogenase)
- Stap2 (signal transducing adaptor family member 2)
- Mus81 (MUS81 structure-specific endonuclease subunit)
- Il13ra1 (interleukin 13 receptor subunit alpha 1)
- Plxnb2 (plexin B2)
- Virma (vir like m6A methyltransferase associated)
- Chm (CHM Rab escort protein)
- Slc66a3 (solute carrier family 66 member 3)
- Ubfd1 (ubiquitin family domain containing 1)
- Rimbp2 (RIMS binding protein 2)
- Snrnp40 (small nuclear ribonucleoprotein U5 subunit 40)
- Klhl23 (kelch-like family member 23)
- Lrrtm2 (leucine rich repeat transmembrane neuronal 2)
